Organism: Homo sapiens
Source: GTRD 20.06 (part 3 of 9)
Method: at least one ChIP-seq meta-cluster of the factor in the promoter, -1000 to +100 bp from the transcription start site

Bound genes, continued:
STYXL1, RPUSD3, MAMDC2-AS1, RPS5P2, ENSG00000282996, SPOP, RDH5, SLC9A8, CACNA1A, ENSG00000276074, FOXP4-AS1, RNU1-138P, HUS1, KIFBP, SHC4, CCDC90B, SEC61G, RBM15B, RNU6-520P, TMEM185B, LYAR, IREB2, ENSG00000225216, RPS6P3, NT5DC4,
KIAA1586, MATR3, SLC26A10P, TMEM208, KRT14, DDX10, MYH14, FEN1, PDP2, INTS1, ENSG00000256742, POLE2, FCRL2, CLCN1, ENSG00000280157, ENSG00000239523, JMJD6, CA6, RPL17-C18orf32, PSORS1C2, ENSG00000257921, AC105180.1, FUT2, SPATC1L, LSM10,
MIR6855, AJ009632.2, SPATC1, AC011450.1, FBRS, KANK2, NBAS, DPP6, TMEM154, SYNGR1, KYNU, PSMD12, LCA5L, FAIM, LINC00922, CD300LG, HLA-V, MRPS24, UCHL1, AC118553.1, DAGLA, YIF1A, SGSH, RNU6-20P, PARP8,
AL513323.1, KDM4D, CREBRF, QSOX2, LDLRAD1, AC068790.2, GNG5, RNF222, ENSG00000259130, AC004771.4, GCAWKR, RN7SL251P, RNF34, GIMAP1, ACSL1, LINC01020, IPO8, RBM43, ENSG00000262962, ENSG00000279455, AC051619.6, C1QTNF6, TMTC2, GRPEL1, RN7SL592P,
KCTD11, MIR2276, ZBTB5, CCDC82, ENSG00000183929, PPP4R3A, YPEL4, TMEM168, LRRC71, ENSG00000270954, AC093249.2, KLHL26, EMP3, PCCB, RNPEP, ALDH1A3-AS1, ATP6V1G1, DHX35, PRPS2, LY6E, AC242842.1, CXXC4, B4GALT1, ENSG00000238221, LRP11,
DYNLL2-DT, AL445430.2, PLIN2, LOC124902013, AC096536.2, LINC00885, CCL13, ENSG00000255073, PDE4DIPP6, GEM, RWDD3-DT, ATP6V1B2, ENSG00000279799, DPF1, ANXA4, ENSG00000230165, TATDN2, TBCB, ENSG00000280233, ENSG00000226074, HOPX, ABCD4, PPP2R3A, ENSG00000244682, NPLOC4,
APOA5, RPL10A, AC007953.1, MIR6860, FOXN3-AS1, FTX, ENSG00000242770, DEGS2, AC137590.2, FIRRM, CPEB3, ENSG00000230832, RUMY1, ENSG00000267268, GFOD2, ENSG00000231510, CASP3, ENSG00000283108, SLC38A8, ACOX1, ERICH6-AS1, AC003965.2, PAG1, ENSG00000266920, ENSG00000229228,
GNB3, NCKAP5-AS2, DPY19L2P2, SPHK2, AC005632.3, ENSG00000227486, ENSG00000246250, LINC01283, MED12L, CD93, SLC47A2, DOP1A, MIR574, PAX1, SPTBN4, LINC02371, LINC01909, ENSG00000271576, ENAH, AC023790.2, ACOT11, LHFPL5, RIPOR2, AC122688.2, PSME2P4,
SATB1, C16orf86, PCDHGA8, ENSG00000235857, ENSG00000228043, PKIG, LOC100421257, TTC23, ENSG00000064489, MRI1, DUSP15, ENSG00000279631, TMEM164, IBTK, ZNF431, ATG101, MXI1, CABIN1, PELP1, ENSG00000278667, SRD5A1, ENSG00000263013, MIR1255A, GOPC, SDHD,
DHX32, MIR548H2, ELOVL3, ENSG00000281527, SLC9A7, ENSG00000253549, MBNL3, AL513314.2, MEIOC, ARNT, SCNN1A, SLC25A35, AC008443.4, LINC00898, ENSG00000256966, IL2RA, TRMT9B, SOX6, UBL3, ENSG00000227508, SNORD114-31, ENSG00000164053, NOB1, ENSG00000273179, AMZ2P1,
ADGRL1, RTBDN, ZNF408, ECHDC1, ENSG00000273259, GNG12, ENSG00000257545, NMNAT3, ZNF580, KRT18P67, CRTC3-AS1, NFE4, PRKDC, PRDM10, WDR77, ENSG00000148362, ENSG00000275348, ZFP82, ENSG00000243024, ZGLP1, ENSG00000237854, SNX13, COQ10A, FGF14-IT1, BUD13-DT,
PNPLA8, PTPRN, MIR375, MT-TS2, ENSG00000251424, DSG1-AS1, ENSG00000255533, CERCAM, RAC3, SPATS2, SIPA1L1, AC010735.2, ENSG00000265798, SELENOW, TTC17, RNU6-1262P, ENSG00000223935, AP001178.1, SEZ6L2, KANSL1, C19orf25, IL33R, TEAD2, FAM66C, C1S,
CSRNP1, LINC02391, TRIM36, BRMS1L, ARHGEF12, AC135178.4, AC105275.1, ENSG00000258048, PEBP4, LINC02168, MBIP, KLK10, FMNL1, ENSG00000225205, MISP, ENSG00000265316, ENSG00000223813, NNT, HSF2BP, TAB2, RPL31P29, VPS54, NAAA, KLHL9, CLCN4,
AL645941.1, CCZ1, COL27A1, VSIG4, ZNF433, NME1-NME2, SMIM14, ENSG00000268061, LOC100289230, AC018926.2, SLC10A3, SEPHS1, TGFB1, MAP2K5, YEATS4, AC145285.3, RNH1, LINC02236, FBXL3, ENSG00000223635, GEMIN8, ENSG00000168852, GMPR, RN7SL3, ENSG00000213082,
TRPV3, ENSG00000257953, AL121992.2, CAMK2D, SUGP2, MBNL1, PRR14L, PRSS2, KPNA6, CHMP3, ENSG00000211643, SYN3, SMC1B, TLK2, ENSG00000250644, CHMP2B, ASCC1, PWP2, PDE4C, ALS2, ZDHHC17, ISG20L2, NHLRC2, NQO1, MIX23,
YIPF3, ERCC8, MLPH, USP6NL, RILPL1, ITGB7, TAF8, MRGPRX2, NDUFAF6, C1QA, ACTR1B, SLC3A2, CCL1, ENSG00000171714, MAX, LIPT1, AL158152.2, ENSG00000182621, ENSG00000276958, SIGLEC10, ENSG00000237453, ENSG00000230555, TOX-DT, ENSG00000283155, ACTR2,
C5orf47, RPL10AP4, HABP4, CTSK, COQ8B, TEKT3, INAFM1, PGAP3, AGK, ENSG00000257319, DNAH11, ZNF697, SPA17, NLRC4, MIR1284, ENSG00000257767, MYEF2, CSAG3, GYG2, DNAAF8, ETFRF1, MANEALP1, FIP1L1, FAM90A1, CENPL,
EPN2, OR4K17, APPL1, TRIM61, GNLY, ENSG00000277524, POLA1, ENSG00000224565, LRPAP1, AC027801.1, ASPH, ENSG00000273297, ASB8, ZNF467, AC114803.1, ENSG00000250815, WDR74, STX1B, SUSD1, ZNF362, LOC100287808, LTA4H, LINC00536, GASK1B, MELK,
NCBP3, ENSG00000239293, LOC102724624, TOMM22, ERVMER34-1, FBXO48, OCA2, TMED1, MARCHF1, PIGU, ENSG00000237436, AL136146.2, CASP5, ATP6V0A2, ATAD3C, AC010980.1, SMAD3, DYNC1LI2, SERTAD4, NAIF1, ENSG00000235785, SOWAHC, ZZEF1, ENSG00000277502, TRAJ61,
ENSG00000231243, ENSG00000247699, NGDN, ZNF655, ENSG00000260874, MINDY3, ANKRD20A11P, NIPSNAP3A, AC136475.7, ARSL, MLYCD, DNMBP-AS1, SRCIN1, TMPRSS3, INTS9, RPL32P3, TIMCC, SLC46A1, RAVER1, IGHVIII-38-1, ATP6V0A4, LINC01664, ZPLD1, RFX2-AS1, RAB6A,
NR2C2AP, THTPA, CYB5R2, PKN1, RPS17, PCNX2, KRT18, IMMT, C10orf67, RASSF6, TOMM40, TBCK, AL031599.1, EGFLAM-AS5, ENSG00000274732, ENSG00000244879, LOC105375635, TBP, OGFOD2, MXD4, MACO1, AC010737.1, LOC105375861, MIR4777, ZEB2,
PRMT2, ENSG00000279591, ATP2B1-AS1, ENSG00000253237, LOC105370489, C1orf141, SRSF1, MDN1, FAM89A, ENSG00000280187, ZDHHC6, MLX, OXSR1, ATXN7L3B, UBE2V1P4, NUAK2, RBFOX2, ELOB, TRIM15, HNRNPUL1, ENSG00000280298, LRGUK, ENSG00000226900, ZBTB18, LOC124904701,
GOLGA5, ENSG00000230091, ZNF41, TPX2, H4C1, MSH3, LOC388282, CSRP2, GGH, NOP14, SNAP47, PHC1, RPL23AP66, BSN, ASS1P11, RNU6-1013P, SLC7A5P1, TRGV3, EPM2AIP1, TMEM117, RAB33B, RAB8B, RGL1, PRKCI, FBXL17,
NDUFAF4, RPL8P5, MTF1, SLC22A16, THAP10, RNFT1, TSEN34, SOX15, LHCGR, SERINC5, IRGM, PITPNM2, ENSG00000279048, OR2V2, C19orf33, PLAC1, CYSLTR1, PPP2R5B, PDIK1L, ENSG00000229386, HEXB, CCNB1, ENSG00000226213, MATN2, ENSG00000263017,
MMP8, RNF216P1, CES3, CCDC25, ABCG4, VAMP5, CYGB, ZNF587B, MYL11, SRP14, FGF7, ENSG00000271335, CLSPN, SLC16A14, DRC8, MAP3K5, AGAP2, ENSG00000253047, LOC102724323, STIL, PUS7, CASTOR3P, PAXIP1, SAMHD1, LIAS,
ENSG00000280744, ENSG00000199730, GLOD4, FRK, GATA6-AS1, SGIP1, MIR6090, ENSG00000255958, ENSG00000279250, POLD2, SEZ6, COX15, TFCP2, PARVG, AC022916.1, CALM3, ENSG00000233143, WFS1, ENSG00000270427, PLEC, AP003419.3, SPATA6L, CD48, ELAVL2, RPS10,
KASH5, MAP3K7, ENSG00000217027, SLC16A10, HAL, ADGRG7, PSMA1, LMX1B, C17orf114, ENSG00000230061, ENSG00000244286, MORF4L1, ALDH9A1, ENSG00000275201, RAB11FIP2, TMEM97, AC245052.1, RBM17, IMPA1, CNPY2, DDAH2, OPHN1, RCOR3, ATG2A, LINC02292,
MRPS35, FES, CALCB, NABP1, NARS2, RABIF, APOLTP, SIPA1L1-AS1, TBC1D16, BCO2, BRIP1, AC007952.4, FCRLA, PACSIN1, CDNF, SEC22A, LRRC8D, EXOG, INPP5B, CMAS, TRIP4, RTEL1, TRIM26, CAP1, IKBKB-DT,
OSBPL6, MYL6B, FLII, ENSG00000253379, TOGARAM2, TRG-AS1, KCNH8, SLC6A9, ZNF280D, AC009560.1, CFAP144P1, GGT1, TMEM41A, DNAJA4, ZNF280B, ENSG00000227110, AKAP17A, ENSG00000130703, APH1A, DDIAS, SEC61A2, PPP1R42, MANBA, AC134349.1, PCIF1,
ENSG00000254456, ROBO2, RHBG, ENSG00000232096, MTMR12, VPS4A, ENSG00000249898, EPG5, ARHGAP35, AC099344.2, LOC100421028, ABCC12, BDKRB2, C20orf204, PHYKPL, CYP2U1, RAB2B, ZNF678, CX3CR1, POFUT1, HAUS7, GMNN, GADD45GIP1, ENSG00000277465, NINJ2,
HIBADH, ZNF503-AS2, RTN4RL1-AS1, PIM2, NDUFAF8, ENSG00000250847, BECN1, AL162497.1, LINC01638, TIMM13, FAM3D, FCHO2, LINC01354, IQSEC1, VSIG10L, ENSG00000249264, SAFB2, ENSG00000267581, CASZ1, AC068831.6, ENSG00000236957, ZBTB38, ANXA2, ENSG00000268784, SRFBP1,
PSMA4, ENSG00000255128, POP1, ENO1-AS1, CELSR3, STAU2, CENPA, FUT3, ENSG00000263709, AC092117.1, ANKRD2, ENSG00000258082, CYP2AB1P, AC111149.2, LAMP5-AS1, TRBV6-6, MIR2117HG, PER2, TMEM38A, ENSG00000236712, ENSG00000251182, GUSBP2, CNP, ENSG00000177173, AL353801.1,
ZBTB44-DT, ENSG00000229792, PRSS3, RDM1P5, GPR78, LOC102546299, AP001063.1, AL391421.1, RNU7-74P, CDS2, TRIM59-IFT80, RPL30P12, AC133919.1, NBPF9, SKIC2, CYFIP1, AC048341.2, LUZP1, EDEM2, SSC4D, COLEC10, TAF12, MON1B, LINC01179, IFNAR2,
ENSG00000197536, ENSG00000282097, TM7SF3, LCE2B, AK4, AL357514.1, ADAMDEC1, RFX2, ENSG00000259320, NPHP3-ACAD11, AC127002.2, ACSL5, ZNF606, ENSG00000230647, ZSCAN26, AC012313.9, LOC101927413, SNRPA, OSBPL8, NKX2-3, DCAF11, CRTAM, UBE4B, ENSG00000254552, RPP21,
FZD2, TRAJ57, ENSG00000256164, ZKSCAN1, RASGRP2, AGAP3, TBC1D8B, ENSG00000222438, IGFBP7, SLC41A2, FANCL, MLLT1, RSPH4A, LARP1, NEDD9, VPS13A-AS1, SLC22A2, ANTXR2, LINC02261, TXNDC5, PTGER2, AL161669.1, THNSL1, ANXA1, ACAD9,
SYCE1L, PPAN-P2RY11, CEACAM4, KARS1P2, SMARCC2, ENSG00000214265, PQBP1, AC112907.3, TLR7, ACTMAP, FAM185A, PTH2R, DCAKD, ENSG00000270132, ENSG00000232807, PUS3, ENSG00000254105, ENSG00000256646, CBY1, RNF213, LSP1, EEF1G, F9, GHRL, KILH,
EFEMP1, ENSG00000278941, DYNC1LI2-DT, PDS5B, LRP6, TMX3, RNF8, DRD2, MRPL47, RN7SKP258, SF3B1, ZNF319, EIF2AK2, ENSG00000231703, ENSG00000253186, CCDC33-AS1, BSG, CHID1, KCNK15, INMT-MINDY4, ENSG00000227491, SNHG8, PKMYT1, AC092807.3, PUM3,
CFAP73, ENSG00000228589, CGB7, CCDC137, ZNF490, MGST2, CPSF1, TSPAN10, PLET1, BCORL1, SPINT1-AS1, ENSG00000237782, ENSG00000275646, MIR4664, IGLVV-66, TMSB4X, ENSG00000254427, WDR75, ARSJ, ARL14EPL, METTL14-DT, AC093083.1, TRANK1, RAP1A, MIR6892,
CENPK, ZNF621, AC010327.5, AC073896.4, QKI, ENSG00000255045, ZNF135, SLC25A13, NSUN3, ENSG00000235408, BICDL1, GADL1, RNU6-394P, AC008083.3, SEPTIN4, AC001226.1, CCDC28B, VPS9D1, METTL26, RPS29P20, DHX33, CADPS, ZNF202, NBEAL1, TDRKH,
LRP8, SPIRE1, ATP5MC3, ARPIN-AP3S2, ENSG00000229766, DENND3, GRB7, BEND3, ST13, GADD45A, LOC105379342, CYP4F8, SKOR1, SAR1B, ENSG00000236053, AC025370.1, AC034102.3, DIS3, ENSG00000253691, GLUL, DSCC1, BCL11A, DGKG, ZNF774, ADGB,
ALG3, SERPINB1, LINC01829, MED31, GRIP1, MCHR2-AS1, ENSG00000269968, ZNF572, AC011374.1, SPATA2, SNX21, SNAPC1, LIPC, DYM, ENSG00000255326, ENSG00000275630, ASB15-AS1, SLC9A3-OT1, ACIN1, RGP1, RASSF8-AS1, ZSCAN21, AC107294.3, RABGGTB, SHB,
ENSG00000249240, PROX1-AS1, MIR132, WDR27, HSPA9, PPFIA4, BPNT2, KIF2A, STING1, NEPRO-AS1, GLUD1P2, ARMC6, PGF, AC084018.1, ZNF121, NPR1, PTPRH, LINC01876, ZNF276-AS1, UAP1, AL583810.3, IMMP1L, HERC3, GREB1, PORCN,
AC106895.1, FCAR, AC009336.2, CDK17, PRLR, AP001172.1, VAMP2, GLRX2, AC009542.1, DDX54, ATF3, GHRLOS, RNVU1-26, ZNF271P, ENSG00000267002, TAMM41, TAPBP, CEBPZOS, AC026355.3, SLC25A21-AS1, RAB3IP-DT, VASH1, SLC47A1, SMG7, TRIM8,
RAD51C, RTKN2, DTNA, ENSG00000260219, POLA2, LOC105372424, PPCS, KRABD5, AJ003147.2, DAZAP1, SCML4, ENSG00000258402, RNU6-384P, PPIH, MORN2, ENSG00000229143, RNF44, EREG, AC040914.1, LINC02843, AL359710.1, GGCTP1, KIF22, PPP2CB, RGS5,
RNF38, PLEKHG4, RNF115, ERV3-1, CCDC138, BORCS7, ENSG00000229836, SIGIRR, PELI3, ENSG00000258290, ENSG00000226864, ENSG00000255339, ZMAT5, CASP2, SNORD74B, CYTIP, USP16, DUSP23, ENSG00000230092, NAALADL1, RTTN, ENSG00000227257, ENSG00000258311, CD63-AS1, SMIM24,
CEP128, TRIM27, LY6G5C, AC016773.1, CATSPERE, BRICD5, ENSG00000234678, RPS27AP4, ADAD2, NEDD8-MDP1, GMFB, STK26, AL449266.1, ENSG00000274817, AC009229.1, KRT4, ENSG00000230295, DHX36, SLC25A16, LPCAT1, PLEKHF2, ANKRD19P, MS4A1, TCERG1, MIR8059,
MIR6070, AC006305.1, SNX29, PTAFR, PRODHLP, FAM149A, MIR1245B, APLF, AC096996.2, CTSA, RPS13P4, GPSM1, MOB1A, AL353803.4, CEP57, KMT2E, ENSG00000236255, LOC124904631, AC115618.1, SCMH1-DT, SAPCD1, AC242426.2, HRK, AC087392.5, C17orf67,
MAPK8IP3-AS1, CBFB, FSTL4, ENSG00000279861, ENSG00000283563, TLL1, GYS1, KHK, GPA33, EXOSC6, SPATA20, GPR37, KMT2C, RARA-AS1, TNS2, ZNF321P, CRYZL2P-SEC16B, C11orf97, ADAMTS20, ULK4P2, SCN8A, ENSG00000259347, LIN9, HLTF, DCLRE1B,
HOMER3, HSD17B10, NUP188, ENSG00000215790, ENSG00000240006, TSSC4, TUBB4B, ATP13A3, AC005162.2, ENSG00000270604, KCTD10, MED23, H2AX, IGLV3-21, ENSG00000258690, SACK1E, DTX3L, LINC02649, SUSD3, MAP7D3, STAM, CNBD2, POLG, AC005614.1, ENSG00000263917,
TMEM237, AK7, STMP1, TMEM132A, CNOT9, EIF2B3, MMS19, ENSG00000280376, ENSG00000226644, WHR1, MIR100HG, ENSG00000234816, KANK1-AS1, NTPCR, RPL18AP3, MINDY2, ITGB5, ENSG00000235151, DDA1, MIR4754, RBM48, SYT6, AC015936.2, ENSG00000274468, ENSG00000220204,
ARV1, ING3, ENSG00000280544, AL353771.1, HSPE1, AC026726.1, TSPAN5, AC011498.3, RNF149, AC010132.4, RNF186, ENSG00000277072, TUBB3, MYADM, LGALS9C, CD300E, VPS13D, PLCD3, LINC02987, ZNF584, ENSG00000250658, AL731566.3, CRYGEP, KIF23-AS1, C16orf46,
YY1, RNA5SP458, TMEM62, DGUOK, POGK, FAF2, DZIP1L, HIGD1A, PDYN-AS1, RPL13AP, ATMIN, ZNF155, TBC1D10A, CLEC5A, MIR759, PLEKHM1, MOB1B, SENP6, TPD52L2, AC112721.2, ZSCAN2, SRD5A3, TMIE, LOC107986951, GEMIN5,
MFSD12, RPSAP10, HOXA10, BAIAP2, FHL1, TRAPPC14, CGGBP1, AC118754.2, ENSG00000240774, SAP30L, SLC28A2-AS1, HDDC2, LATS2, RILP, KCNH3, DEGS1, MRPL10, TAF7, AL162258.2, ENSG00000244649, RNA5SP158, LAPTM5, CAPN10-DT, PPIC, ENSG00000227887,
UEVLD, AC002091.1, IRF4, STPG1, ENSG00000179082, MIR4422HG, HDAC6, AC092119.2, ADGRF5, IL2RG, E2F6, TIMM23, AP000944.1, AZIN1, PAQR4, CAPG, IGHVII-26-2, ENSG00000217268, ENSG00000253879, RNF186-AS1, GLMP, ENSG00000235629, SUV39H2, SRGAP2C, JMJD1C,
EFCAB14, LINC01436, SCGB2B2, TTLL13, ENSG00000228352, ILF3-DT, VSNL1, PDE6B, AC098820.3, LINC00484, LRFN3, MIR4734, SNRPD2, LHFPL3-AS1, LOC102723566, RAP1GAP, RN7SL752P, TCAP, RGS9BP, CDC42EP1, RPL3P7, ENSG00000272822, BATF, ENSG00000279908, AL117350.1,
LOC100507053, FOLR1-AS1, FBXO6, MIR298, C2orf15, TMPRSS12, L2HGDH, LOC101928008, CFAP263, PHF10, PSMC5, GNG3, KCTD8, ZMPSTE24, SH3BP5, PM20D1, PHF13, LOC400622, NUDT5, LRP1B, ATF6-DT, ODAPH, AC073046.1, LEMD2, SACK1F,
PIAS1, ENSG00000266981, SPTBN2, NME9, ENSG00000233396, AD000671.3, ENSG00000235237, PPIEL, RTP3, ENSG00000241383, SLC35D4, ZNF561, TRAPPC11, ATN1, SLITRK4, CYTH1, THAP9-AS1, NASP, NCAPG, MAD2L2, EID2, WDR87BP, PLA2G4C, ENSG00000254791, SIRPB2,
ENSG00000280987, TMA7B, KDM4B, CHTOP, ENSG00000255075, KHDC4, RPS27AP6, ADK, SHROOM4, CAPN15, ACO1, DIMT1, FIG4, ENSG00000235848, POLR2F, LRIF1, ENSG00000260430, RNU1-123P, DCAF4, MHENCR, TRAM1, REXO2, MIIP, ENSG00000231715, LOC102723670,
AF131216.4, TRGV7, JCADP1, R3HCC1L, ENSG00000283266, DCDC2B, FDCSP, PRKAR2B, ENSG00000270712, LINC02569, SOCS3, SUN2, EBF4, ENSG00000226025, LINC01331, AC009075.1, GLUD1P3, FRA10AC1, PPFIBP2, NDUFS7, ZBTB49, ENSG00000228146, PPA1, CHST15, NUP88,
FAM239C, CSGALNACT1-AS1, POLD4, ENSG00000264914, LINC02014, BPHL, ZBTB44, AC003102.1, PASK, SLC2A10, LTK, LINC02932, NRIP3, HMCES, RGS4, MAF, DSG2, MRGBP, LOC101929269, ENSG00000231188, ZIC4, IVL, AC138028.6, PAX7, CORO7-PAM16,
LOC389602, UFD1, ENSG00000216378, LOC105375903, AL137779.1, GTF3C4, DMRTA2, MAP6D1, CNOT6, ARHGEF15, ANKMY1, ADRB2, RIDA, PRSS55, EHMT1, ENSG00000232542, ZNF701, LINC01303, C15orf40, RTN2, GDF7, ALG14, OR5P3, TMOD2, ARPIN,
TBPL1, TNFSF15, HRH2, NIPBL, PLOD2, ENSG00000256721, TPRA1, FLVCR2-AS1, STAT5A, GUK1, LAMP2, AC006159.2, FAM157A, MCTS2, CBX1, ENSG00000283582, SKI, AL161669.3, GINS2, TRIP12, ENSG00000257818, VPREB3, LINC02114, PTRH1, CFAP210,
ENSG00000216519, ENSG00000259577, SLC2A6, EPAS1, RC3H2, AC079447.1, LINC01956, MIR3120, CRYBG2, RUBCN, ZBTB20-AS3, SEPTIN5, ENSG00000283233, GPSM2, TTLL7, EIF3F, ZNF445, C5orf63, VCF1, TRIML2, ADGRV1, JOSD2, AREG, CDIP1, CCNL2,
CLMB, LOC100422639, AP003027.1, ENSG00000279029, ENSG00000252139, Z94721.1, ENSG00000283577, SLC16A6, P2RX5-TAX1BP3, LOC100131496, WRAP53, RFFL, TMEM182, AL390860.1, PLP2, SNORD43, ENSG00000266527, LOC105379109, SBF2-AS1, ENSG00000263020, FOLR3P1, ABHD4, RNF31, ZNF578, ENSG00000224563,
PI3, MIR1207, FTL, ENSG00000267322, ENSG00000105889, ENSG00000237920, SLC35H1, LAMB4, ENSG00000269388, ENSG00000256248, PIPOX, LINC03143, CLLU1-AS1, ARHGAP24, FNBP1L, HIVEP2, ZDHHC5, CTDNEP1, KCTD21-AS1, IKZF3, RIPK2, LACTB, LOC124902178, ENSG00000225486, ZNF10,
ENSG00000266891, ICAM5, AC011495.3, HUWE1, ITPR1-DT, TMEM52B, ENSG00000267712, CHCHD7, LPCAT3, DBF4B, DCAF1, ENSG00000279599, NIPSNAP2, ENSG00000280194, SEC23IP, EEFSEC, SLITRK6, HM13-AS1, ZC3H11A, MT-ND4, LDLRAD4, ENSG00000248740, PPT2, ADGRB3, ENSG00000279816,
ABCC3, UFL1, DTNBP1, ZNF280C, YPEL1, SNX18, AC139530.1, PCK2, MMP13, AC011369.1, ENSG00000248227, ENSG00000263627, INTS14, RPL21P92, PDRG1, ZNF624, ENSG00000213888, ZNF397, CEP131, LHPP, ENSG00000236894, ENSG00000242314, RBBP9, RTCB, KIRREL3,
ANG, MAL2, RGL3, FMN1, RNF121, EMX1, RNU6-1327P, ENSG00000223804, MOGS, ENSG00000271253, APOD, PDHB, C22orf39, CTCF, ENSG00000267594, ENSG00000215486, ZNF517, AC123595.1, ENSG00000224897, NUCKS1, ENSG00000231102, EBF1, LINC00680, TMEM65, GPAT3,
AGO3, ZNF428, EIF2B2, SWT1, ARHGEF16, TEX55, ENSG00000279786, ENSG00000265818, SMYD4, CCDC144CP, MVK, ZBTB16, TUBGCP6, COQ7, AC118755.2, NARF, DEK, ENSG00000281162, KLHL8, MFN2, F3, CMC1, WDR35-DT, CARD9, CCRL2,
ENSG00000255568, BMAL2, NTAN1P2, SZT2, BX323046.1, SLC4A8, IFI16, PLA1A, ATP6V0D1, PRR36, ARHGAP25, COL25A1-DT, ARHGEF17, PRDX2, ENSG00000213297, CSF2RB, E2F4, TNK1, ENDOV, PTPMT1, LINC01506, AC244131.2, BHLHE41, LHFPL2, TEPSIN,
AP003469.3, FLJ30679, DFFA, MT-ND2, SCHIP1, ENSG00000237301, EXOSC9, AP001972.4, SPNS2, SDHA, FBXO42, ETS1, USP46-DT, TMEM82, CSNK1E, RABL2A, ENSG00000279601, RPL12, LOC101927847, DVL1, AC027335.1, ZC3H14, TVP23A, PIKFYVE, EXOSC8,
CBX7, PPDPF, SI, ZNF350, RORA-AS1, ERVK3-1, SYN1, PWWP2B, EAPP, RPSAP17, COLQ, FZD4, ENSG00000258569, TTC22, ENSG00000214347, ENSG00000274740, ENSG00000253720, LINC00327, ZNF337, CCDC47, BCL2L2-PABPN1, ATP5MJ, KIR2DL4, TJP2, HOXC10,
ENSG00000279605, SLC15A3, ELOVL7, PROM1, PARP12, TMEM217, DLX4, SMIM36, H2BC5, GASK1B-AS1, CRB3, ENSG00000229204, ACADM, GFAP, GPNMB, CFAP96, RPS29P32, RAD21L1, ENSG00000253496, ENSG00000267653, FAM241B, AC007221.1, LIMS1, PDZD7, FLYWCH2,
ENSG00000198788, LYPLA2, UBE2V1P6, AC008429.3, LOC105376219, CD81, LINC02941, KDM5B, EMC3, AL008721.2, DNAL1, DUSP1, PCAT7, AC093227.1, SLC27A3, AC002456.1, ZFR, PCBD1, NXF1, STX2, TIMMDC1, BRD10, VSIG10, GPR132, HADHA,
ENSG00000216775, CCN1, C22orf46P, COQ7-DT, ZNF316, PRKAR1A, ENSG00000181222, AFG2B, DPM3, LINC00939, AC013565.3, INTS6L-AS1, DAND5, ENSG00000272524, KMT2A, ENSG00000250564, ENSG00000272721, VPS8, TSHZ2, AP005131.2, ZNF506, C1QTNF5, CTC1, HFM1, CFAP206,
PTGS1, MIR7-2, ENSG00000233825, RRAS2, SNRPGP16, ENSG00000271380, RRP15, PAPSS1, TMEM42, PRSS23, APTR, UBAC2-AS1, LGMN, ENSG00000245281, RNU6-268P, CLN5, ENSG00000260927, NGRN, HIST2H2AA3, RPL19P14, TMEM231, AL645608.1, FXYD5, ENSG00000255213, RAPH1,
ANLN, ENSG00000280212, ADCYAP1, CRIP2, LINC02418, RNF166, RNU6ATAC39P, LGALS4, PAQR8, ATP6V0E2, RTL10, CNOT2, SNORD13, SLC9B1, ENSG00000216811, LOC100130612, S100A16, TNFAIP2, VPS4B, TTL, MKLN1, CTSS, LGALSL, KRT8, ENSG00000248278,
CDCA7L, CUBN, CES2, LOC107984643, AL022724.2, GALR1, ENSG00000260328, PSMG4, SKIC8, EEF2, TUFT1, RAB5C, BPI, PHC3, ENSG00000228432, AC009522.1, KLF13, H2BC8, SLC75A1, ENSG00000270149, AC020900.1, CZIB, TXLNB, YTHDC2, MIR3122,
AC015819.2, AC006581.1, ANKRD31, DMBX1, HEY2, M1AP, ST3GAL1, DYRK1B, ZSCAN20, AL512506.1, PRDM4, HEPH, AGR2, PPP4R1, AC092068.1, TRIM50, AL928654.2, UTP20, LOC124904535, TNFRSF21, ATP6V1G3, ENSG00000283440, ENSG00000215380, XIRP2, EIF2B5,
TMEM232, RPS6KA5, LINC01826, EFTUD2, ZNF414, TMSB15B, RN7SL646P, CORO2B, SLC7A6OS, LINC00964, AC022167.1, ZNF470-DT, NDUFV3, CAMK1D, SSH1, ENSG00000239569, SLC25A33, ENSG00000233902, GTF3A, SLC6A14, ENSG00000279827, NHEJ1, RAB7B, SEMA4D, INPP5D,
ARGLU1, ITK, ENSG00000242797, TGFBR3L, FAM167A, DAPP1, SH3BGRL3, AC107021.1, DCST2, SNORA80B, TRIB3, SRGAP2, NRDE2, CTBP1-DT, CCDC78, GPR65, ENSG00000233860, ARL2BP, SPON2, IP6K1, ENSG00000224043, MED16, PFAS, ENSG00000283554, LOC105374971,
ENSG00000252410, AGGF1, NLN, CACNB1, RNF123, FARP1, KDM4A, RBM25, ENSG00000268015, ECM2, AL020997.2, MIR626, RPL11, SLC38A2-AS1, TRBV12-2, POTEH, ARHGEF2, AC005841.1, GPAA1, MIR138-2, TUBE1, CSRP1, SMIM45, SLC25A51, AL161668.4,
AC007029.1, ENSG00000271264, TRMT61A, LOC105375924, ENSG00000236751, AC022903.1, CHIT1, ENSG00000259059, FANCG, TIMP1, GON7, PRKG2-AS1, N4BP3, AC068189.1, SNORD104, DDX19A, AUNIP, SMIM19, AL138767.1, OSGIN2, ZNF687-AS1, HIPK1-AS1, MTCL3, TRIB2, XRN1,
TEFM, LOC101929566, PHB2, UBA1, SREK1IP1, PCDHGB2, TROAP, SULT4A1, SSR1, AAMP, ERI3, ALKBH3-AS1, TRMT112, RBFOX1, ENSG00000272410, AC091588.2, CHCHD2, ENSG00000229761, OR14C36, SETD1A, RNU6-1158P, MAX-AS1, ABCC5, CLCA4, MS4A6A,
KLHDC7A, ENSG00000257052, ATP2C1, MIR942, ZMYM5, AC127521.1, PNPLA7, CCSER2, MORC2, FRMD3, ANXA6, ZNF628, CFDP1, SEMA4C, NTAN1P3, ENSG00000257065, ZNF91, STAG1, ENSG00000232354, XPO5, CENPF, RN7SL672P, REL-DT, DPPA4P2, ENSG00000275414,
ENSG00000279257, PYGL, DLG1-AS1, RAB3GAP2, LOC124904642, RNF157, ABCC2, ENSG00000232115, EOLA1, TSPAN4, AC013451.2, OXA1L-DT, HINT3, IL15, PYURF, LOC101929457, ENSG00000272679, REG4, LINC00243, RPF1, CASC2, POLK, ABCA5, FRMD6, ENSG00000272967,
ENSG00000226789, ADARB2-AS1, TSPAN8, PRSS8, TMCO1, LOC101927377, SPG11, ZFAND2B, IL17RB, ENSG00000260213, AC009041.1, IDNK, AC091820.2, PPP1R12B, BLTP2, ZNF205, UBE2C, KRT18P13, AC005288.1, AC087627.1, ENSG00000260828, MINK1, MUC12-AS1, U7, LOC124900375,
RNU1-21P, HOXC5, LOC646012, AC104777.1, LGI4, MTND5P11, PRRG2, UVRAG, ENSG00000269038, ABHD14B, SIRAL1, DYNC2I2, CCNJ, KIR3DL3, TTC14-DT, LINC00513, OLFML2B, BCAR1, SH3RF1, CCL23, LRRC23, ENSG00000281873, THBD, AC015853.2, CARF,
ADD2, PSG7, VWA5A, ARHGAP22, AL162591.2, GRM7-AS3, ENSG00000229294, PIEZO1, DIS3L, HNRNPR, VPS33B-DT, KIF27, LAMTOR3, HYCC2, LPAR1, GRIA3, RGPD8, CCS, LURAP1, TEAD4, CENPQ, FAAH, SQSTM1, UNC50, TMEM248,
ZNF778, TMEM100, MOK, RPS14P6, LOC124906350, OR2L8, COX6CP7, NKIRAS1, GTF3C6, ENSG00000230731, DLGAP1-AS6, QRSL1, CCDC97, AC009269.3, RYK, NACC2, ENSG00000237166, HSPA1L, ZNHIT1, ENSG00000232298, GABRE, ENSG00000229167, HMGCL, PPBP, PPP2R2C,
ENSG00000232117, PTPRN2, SEPTIN7-DT, RNA5SP152, ENSG00000267287, WDR33, ANKEF1, ELP6, LINC02790, HOXC12, SLC22A11, ENSG00000260735, RNA5SP242, COL1A1, AQP1, ATXN10, PNPLA3, NUP62CL, ENSG00000276418, CNTROB, FLVCR1-DT, FMNL2, HTT, RING1, DHRS7,
MT-CO1, MIR7850, USP35, AC006483.2, LINC01275, CIMAP1C, ENSG00000270605, LRRC28, ABAT, NRCAM, NPAT, MTRF1, ENSG00000230084, AC009570.1, ITPRID1, H4C8, ENSG00000256975, TYMS, CDC42EP5, FAM156A, RNVU1-3, ECD, PAX3, ENSG00000279992, ZNF214,
WNK2, AC127522.1, NAT14, NDRG3, ENSG00000279747, ENSG00000262294, PLEKHF1, SLC1A7, AL138966.2, AC090607.5, PIMREG, ATP5F1E, DUSP12, ENSG00000264488, SPRR2A, TRCR1, CANX, DUSP21, DMD, ST7L, LINC00528, EPB41L5, ENSG00000205794, AC134043.2, HCG27,
LOC105379224, LINC02461, PAX6, LOC101928894, LSM6, UQCR11, DYRK1A, AL591167.1, FOSL1, CDC123, SRP68, CHRNA2, NUP93, EVPLL, ENSG00000230521, RAI2, ENSG00000226944, CHMP2A, HECTD1, P2RX3, AC092941.1, CD37, BTG3-AS1, COX7A2L, CSNK2A1,
NAGS, ENSG00000235361, ENSG00000261553, TMED2, CYP2R1, ENSG00000283338, SCAMP1-AS1, SUPT6H, AFG1L, AMER1, TOGARAM1, APTX, RNA5SP240, FFAR4, NR4A3, HBS1L, SDE2, EMILIN1, AL445685.1, MIR4795, C1QTNF1-AS1, ENSG00000267750, SOCS1, TOR1AIP2, DRC12,
BCL2L12, THRB, ENSG00000232065, SHLD3, HMG20B, PLPP4, ENSG00000280046, IZUMO4, ANKRD37, MIR3180-4, GET4, FHIT, TAAR3P, CYP4Z1, DNMT3A, ROGDI, SLCO2B1, KDM5C, ZNF286B, EEF1A1P45, TADA1, FUT5, ZNF614, IGFBP7-AS1, ENSG00000280221,
ZNF252P-AS1, TAB1, CPNE2, ME3, ENSG00000226046, AC103769.1, TSHZ1, AJ009632.1, MCPH1-DT, H2AC4, FAM135A, KLRC2, PREB, FLJ33534, ENSG00000224727, EPS15-AS1, AC025165.5, ENSG00000275834, VTRNA1-2, SAMMSON, PHB1, PIK3CA-DT, PRADX, DLG3, ENSG00000232504,
ADTRP, AC119427.1, MORN4, DNAAF9, TLL2, ENSG00000237620, DDHD1-DT, PRUNE1, CPLANE2, ENSG00000255182, COBLL1, NCALD, NFIB, MIR802, YIPF6, SYT8, SART1, ATP5PF, TRDMT1, RNF169, ZKSCAN5, AP005137.2, ZMAT3, DCTN3, ALYREF,
HMMR, COL13A1, LOC105371899, GPD2, BCO1, ENSG00000259215, POLR2J3-UPK3BL2, GATB, MYO1B, SYT7, ZFAND6, MIR5009, ZKSCAN7P1, VASN, RNU7-1, H2AZ2-DT, LINC01840, ENSG00000211676, ST20-MTHFS, CAPZA2, SLC25A12, LINC02166, ZNF248, HSDL2, LOC105373418,
TXN2, POLR3H, EPHX2, P2RY6, STT3A, DNAJB11, LINC02724, ZNF862, NAA35, ENSG00000251445, ESCO1, HTRA2, ENSG00000231802, PAX2, CEMP1, MAP3K14, LOC100128993, STX18, KLHL22, ENSG00000145979, FAR2, STK4, GSTM3, RIMBP3C, ENSG00000275294,
CABCOCO1, ENSG00000227248, ALK, LINC01944, FAM186A, TCEAL5, LINC02104, KNSTRN, MYRF-AS1, RANBP17, NMU, ADORA2A, LGR6, ENSG00000262133, PATL1, TTC39A-AS1, SUMO2, AC090826.2, LINC01823, LINC00462, ENSG00000244065, TMEM220, RNU6-403P, ZEB1, AL442638.1,
RNU7-8P, FKTN-AS1, SMAD1, ARSF, MIR4276, TBX18, METTL25, ENSG00000233438, MS4A7, NEIL2, MIR7111, AC090844.2, TSPAN2, ENSG00000200304, AL355802.3, CYTH3, SNHG3, ZSWIM7, ENSG00000227014, ARSD, MIR27A, ENSG00000204060, XKR9, MT1X, AIFM3,
AC090099.1, ENSG00000232874, DRG1, ENSG00000254670, RANBP3, LOC105373888, BROX, SLCO4C1, AC008667.4, MIR1249, SLC25A4, ENSG00000254027, HIGD2B, ORC4, ENSG00000266356, IDS, AC011747.2, RNU4-49P, RGMB, DQX1, SAMD9L, ENSG00000224614, IPO4, CCNYL1, RNPC3

Factor: STAT3 (signal transducer and activator of transcription 3)
